GRN (Homo sapiens): relations recorded in MSigDB transcription factor motif sets

GRN has its expression controlled by MAZ; SREBF1; STAT5A.